Organism: Bos taurus
Source: Gene Ontology annotations
Aspect: molecular function
Evidence codes: IEA electronic annotation

Genes annotated directly (1):
- TRPA1: enables, IEA

GO term: temperature-gated cation channel activity
Enables the transmembrane transfer of a cation by a channel that opens in response to a temperature stimulus (e.g. exposure to a temperature range different than the optimal temperature for that organism).
Identifier: GO:0097604
Synonyms: temperature gated cation channel activity; temperature-activated cation channel activity; temperature-dependent cation channel activity
Parent terms: is a monoatomic cation channel activity; is a temperature-gated ion channel activity
